Organism: Mus musculus (genes given as human orthologs)
Source: Harmonizome dataset Allen Brain Atlas Adult Mouse Brain Tissue Gene Expression Profiles
Set type: tissue
Association: gene-tissue associations by differential expression of gene across tissues
Measurement: gene expression by in situ hybridization

High expression (1417):
ISX, KRT5, BANF1, CCNT2, PHF3, HIF3A, GABPB2, MPZL1, ROBO3, ZMIZ1, TKFC, CLEC16A, HYLS1, BRD10, THOC2, CNKSR1, UBN2, WNT3, CDT1, SLC7A8, SAMD8, POP4, PCGF2, GSAP, STAP2,
TREML1, SMARCD2, MLPH, CA5B, DVL3, ECE1, OR51B6, NUMB, GPR137C, PRDM14, SON, PLEKHG6, CASR, RAI2, DNM3, RNF43, CIZ1, RUNX1T1, CCNI, ATP2B3, PPDPF, WDR36, CELF4, PAGR1, PTPRC,
PCDHGA8, FITM1, HECTD4, NCKAP5, FGD3, ASPH, RAD9A, GAL3ST3, NUMA1, CAPN15, GPRC5C, FRS2, PCDHGC3, PLCB3, PXN, ZNF317, BRMS1, CNOT11, TAF1C, SNED1, DOT1L, EXOC3L2, NFE2, CDON, TMEM89,
CHD8, GNA13, NFE2L3, KCNC1, MS4A1, NBR1, C6orf136, MORC2, KCTD12, ZBTB44, CNKSR3, SIL1, ANXA6, SMC6, ROR2, SSC5D, PHACTR4, LRRC20, PON3, TMC8, SIX2, MTCH2, GLIPR1L2, ALOX5AP, RBMX,
TEX47, INSM1, TBC1D22B, TMC5, MPP7, VPS9D1, SNAI2, WNK2, KRT39, SRGAP2, UNK, SUN1, CLCN1, MDK, PTPRB, CEP72, SRRT, C20orf173, MTG2, CD300A, ST3GAL2, ARHGDIB, PSCA, IGFALS, ANAPC11,
ST8SIA2, PLCH2, GIT2, STK32B, RPS6KA1, GFM2, SYBU, PTPN9, CNOT4, ZNF687, RO60, GSKIP, SDF2L1, LOC100507656, SPHK2, FUNDC2, PLA2G2F, LHX1, INPP5E, EHD2, SYNE2, RCAN3, DIDO1, PHC3, CA4,
PEX10, RUNDC3B, KHNYN, MAN2A2, PYCR1, PAPPA2, NDUFB7, NOBOX, PEPD, HDAC8, MMP25, RAB21, TLX3, EXOC2, PBK, ITCH, TJP2, TBX10, IMPDH1, MTUS1, ROBO4, TMEM132A, CBLB, POGK, TIMP4,
CYTH3, PCDHGA9, TRIP13, ANKRD53, EXPH5, EMC10, SLC36A3, PAPSS2, METAP2, PEX13, ELOVL4, ANKDD1B, LRRC18, HTRA3, UBASH3B, WSCD2, OS9, ODF2, KAT6A, THRAP3, RRP1B, CRTC2, CRTC1, CDC42EP4, HERPUD2,
NFIA, ARK2N, ECHDC1, CFL1, PELP1, INCENP, ZNF518A, PPP1R10, MLLT6, KCNJ9, RHOD, TEX13A, ETV1, ERC1, OR4E2, STRN3, BHLHA9, TMEM177, SLC16A11, SLC25A53, SPRY3, GALNT13, DEF8, PMM2, STK36,
GRM4, ADCK2, RIMS2, CCNK, FOXP3, SKI, NFIC, FMOD, STK11, ARHGAP33, ACKR1, LRRTM3, POLR3GL, DGKD, SLC41A3, RASAL3, TMEM145, ZIC2, CEP76, CNTN6, TEP1, FABP2, NMNAT2, SHANK3, DNAJC12,
CRHR1, GRIK2, DPF3, HIPK2, HOPX, KCNT1, PATL1, ZBTB46, SPMIP8, METRN, DRC5, TOLLIP, RGL3, SMOX, VPS13B, SYNDIG1, PLA2G5, TRIM29, GLDC, LURAP1, BTG1, DMRTC2, PRR29, XKR7, GPC6,
PPP2R5B, CHN2, CDH22, DAB1, PCDHGB4, GDNF, MYBPC3, PTPRZ1, TMEM151B, SLC6A1, TATDN2, PRDM16, SLC25A16, ALS2, XYLB, ABLIM1, FERRY3, PTPRR, GOLGA7B, BCL6, ZNF322, ARAP1, SLC35C1, RFX4, TMEM230,
WDR82, HTR5A, PCED1A, CNBP, INPP5B, TNC, MAX, TSPAN9, TEX261, LFNG, SHOX2, MRTFB, TMEM59L, TNFSF12, TEAD1, GFY, CNR1, PIGS, ATP2A3, FCGR1A, BDKRB1, HBEGF, SLC9A3, TMEM174, SEC61A1,
DVL2, COL18A1, COMMD7, KRTAP13-2, ARFGAP1, GAREM2, RNF182, PLEKHD1, STAC, H1-0, NUP188, PHACTR3, GNG13, DMRTB1, POLE4, UBL7, DTX1, NHERF1, ELAVL3, IL2RB, KCNA10, TRIM3, SPATC1, SFTPA1, PARP6,
DUSP5, CCR8, SNRNP200, RPRD1B, PAN2, EDNRB, TFIP11, ATXN7L1, SLC66A2, KLHL3, THAP12, CBLL1, MORC4, FAM107B, SNAI1, MTSS1, CEP126, TMEM37, PPP6R2, ZNF717, LALBA, RAMP2, RDH11, ZBTB22, ETV4,
PGGT1B, GARIN1B, PLA2G2E, SCNN1B, GDF10, SOX14, KY, PLPP6, CDH15, GTF2H2, DAP, PTAR1, RPRD2, GRIN2C, AMBN, ZDHHC14, CAMKK2, SELENOS, LRCH4, RLIG1, RPP25L, USP36, TKT, ITGB1BP1, ARHGAP26,
GPR108, CALB2, PI16, KIT, KCNK4, MESP2, CERK, SELENON, SPATA31G1, FAM117A, HOMER3, ATP6V0D2, EEF1AKMT1, TLE3, TSPAN11, HEY2, TMEM225, NKAIN1, LXN, ZC3H12B, SYT12, TIGD5, ATN1, TMEM41A, NEUROD1,
KANK2, IL16, PLXDC1, PCP2, CADM3, SNAPC4, PBX2, PCDHAC2, DAO, SRI, SMG1, RFX1, SHPRH, HEPACAM, TRIOBP, FAM107A, TIPE2, FOXA2, FAAP100, ZNF710, NECTIN1, CDK5R2, ICMT, VGLL3, SEBOX,
HOXB9, GRID2, SYNE1, GOLPH3, SLC25A19, SCNM1, PTPRM, TRIM25, ESAM, STK35, PPM1D, CXCL14, AMELY, BIRC2, CBLN1, MLEC, CDH18, RNF181, ZCCHC8, A4GNT, CASQ2, PIM1, CDK16, PSORS1C2, POU5F1,
TTLL5, KCNN3, ZNF316, KATNB1, SLC4A4, SNRK, CD248, SIKE1, MYOD1, SLC12A3, ITGA3, SLC22A4, SLCO5A1, RIMS3, AP1AR, STK17B, EFR3A, SCRN1, ZNHIT6, CDC42EP1, ADAM2, PAXBP1, ITPRIPL2, PCDHGB7, OTOG,
CHD7, TAFA3, CDIN1, BARHL2, TRIML1, ZNF488, SPIN4, EFHB, TAF4B, APEX2, COX4I2, AIFM3, TESK1, C12orf42, SMARCD1, FZD1, H2BC7, SUSD6, ECM2, SAXO2, TMEM91, LCAT, PCDHGA4, ATP4B, MYPOP,
TMEM243, NTN3, GDPD1, MYADM, LGI4, INPP4A, HS3ST1, SPTB, GCKR, MCC, RNF19B, SLC1A6, HCFC1R1, POLR1B, RPGRIP1, PAK2, TPST2, GALR3, SSH2, H4C16, SLC6A17, MARCHF4, SIK2, PRX, PIGK,
PDX1, PRPF38B, CBLN3, GID8, GM2A, FOXD3, CDKN1B, TFF1, MYBPC1, RPH3A, SH2D1B, ZCCHC4, SEC14L2, DEPDC5, USP24, ACOT2, TCOF1, LIN7A, SESTD1, CALHM2, PTPN2, DDX31, NTN1, RETREG3, APPL2,
GOLT1A, PSPC1, TCERG1, FKBP5, PWWP2A, TMEM154, EMC7, DCUN1D5, HOXD1, PCSK6, ANKRD40, PDE5A, PAQR6, RELN, MRPS25, DPY19L3, A2M, TOR3A, SRL, CREG1, SETD2, DUSP10, GPR63, PHLDB1, SFXN5,
SAP130, FBXL18, DPP6, UBXN7, THEM4, P2RX4, SAXO5, CTDSP1, ORAI3, NUFIP2, KCNK10, NEUROD2, PPP1R14B, CCDC171, CXCR3, SYVN1, PTCHD4, HPCAL1, SCNN1A, FNBP1, PITPNM1, TMT1B, TTLL3, PPP1R17, BRD2,
EIF2AK2, MTUS2, EFEMP2, LGR4, NABP2, ADAM11, ZNF219, ST8SIA6, ZNF583, COL5A1, KCNIP4, MTCL1, PDP2, GKN1, RAB43, LHX5, HPS4, PSEN2, OPN3, ARAP2, SGMS1, VEGFA, MMP24, FBXO24, ANKRD52,
AKT2, KIRREL3, HTR1B, TSSK1B, COX11, PKP3, KNDC1, SLC1A3, BCAR1, PTPN21, PIWIL4, AIG1, PER2, FOXP4, TSLIG3A, IGF2BP2, C1orf21, ATP13A3, BMAL1, TP53I11, JARID2, OPRD1, ITGAL, AMER3, TEX2,
PLAG1, ZBTB42, TMC7, KCNK13, ARHGAP5, NAV2, OR4D5, CHERP, BRPF1, ZRANB1, PLTP, AVEN, PRR15, GNAO1, PCDHGA5, TCF20, NLRP10, C14orf39, KRT27, AFF1, DIPK2A, ITFG2, NUP107, B3GALNT2, FOXI2,
PAX2, DIPK1B, SLC25A18, HNRNPLL, PTGER4, TBCCD1, PSD3, SPTY2D1, TMEM266, VIM, FOXK2, KMT2A, RALY, DGKZ, TTLL4, APH1B, PDHX, RTEL1, RHBDF2, PLEKHO2, KDM6A, NAALADL2, INTS11, CYB561A3, ADAMTSL1,
ZNF608, PCBP4, PDCL, ASTN2, POU2AF2, ADCY10, ACSBG1, IRF5, ETS1, PNPLA3, NKAIN4, BOC, EPB41L1, SPHKAP, NAT8B, SHH, KCTD2, NRTN, KIF3B, NPAS3, TMEM47, PTPMT1, SLCO4A1, SALL2, MSANTD4,
TXLNB, UBTF, GRXCR2, CLEC11A, B3GNT5, TRIL, KCNIP1, CLCA4, TBX4, PIEZO1, RAB3D, PPM1B, RHBDL3, CNTFR, SERINC2, KITLG, ARHGEF37, TRPC3, GALE, ZNF346, CDK6, VWA5B1, HOXC5, LAPTM4B, CARD6,
GOPC, SERPINB9, SVIL, NR1I2, MST1R, FAR2, FOXH1, ZHX2, PSD2, MRC2, PRKG1, ZNF473, CYP4F12, POLR3K, PRM3, IGLON5, ERRFI1, GPAM, GGACT, SNAPC3, TAS2R40, MAPKAPK2, PHC2, GPR37L1, ARHGAP31,
PCDHGB2, LHPP, AADACL4, ARL11, STRIP2, MEGF10, POU2F1, TRAF3IP3, RNH1, RXYLT1, PDE9A, CIC, MAZ, PLXNB2, SRCAP, CYP27A1, YKT6, OR4K1, AMBRA1, SLC38A5, BICRA, ASRGL1, ACER1, PTGER3, PCDHGB6,
SLC20A2, FOSL1, ZC3H4, MPP3, ENDOV, LRRFIP1, CLDND1, LRIG1, ADGRE5, RYR1, HTRA1, NWD1, VMAC, JMJD1C, FURIN, TFAP2B, PRUNE2, HSPA14, HES3, ASIC1, INPP1, H2AZ2, PROK2, DNAL4, FAM161A,
RGMA, ADAMTS4, KHSRP, CRTAM, KRT26, ZFP36L1, ABCG1, ATL2, TMEM100, NREP, TM6SF1, BATF2, ZFP90, SLC35D1, CYB5D2, DBP, FIZ1, TOMM40L, SIRPA, PLA2G7, HCN4, CD37, FZD7, POMC, SAT1,
DARS1, PRAG1, MYO10, SMC3, HMG20B, LIN28A, HSD11B1, OR1N2, UNC119B, MAPK3, TOMM40, PTPN22, KRT4, CPSF7, ERBB3, SPOP, SCYL2, CCPG1, SH2D4B, STMN2, PGPEP1, ZFAND5, NT5M, RPS6KA5, SOS1,
FGF7, HIPK3, SLC12A7, LINGO3, SLC40A1, PCDHGA1, ABHD3, CCL13, GLP2R, ZIC1, QRFP, CDC42BPA, GDF11, VASN, PALM, DCAF4, FSD2, PREX2, STXBP5L, MS4A13, SEPTIN2, C15orf61, EXOC6B, ILDR1, WASF2,
SH3GL2, SLC13A2, ADISSP, ANGPTL6, TMEM204, AGFG2, ADPRHL1, TMEM71, RAPGEF4, WHRN, EPHA2, CCDC137, NCOA1, DKK4, SACK1A, RORA, MIF, ARHGEF19, DDX60, SMARCAL1, EBF1, FAM78B, CORO2B, GCM1, COL1A2,
LCOR, UNC5C, VSIG4, KRABD3, CLDN5, RBL2, SYTL3, GATA4, ARMH4, PAX6, FAHD1, CFLAR, ELMOD3, MAPK13, KLF3, RMDN3, RAD21, RSPH6A, ACR, RGS8, MEX3D, GSTM5, LAMTOR3, CRELD2, CD200R1L,
SLC6A6, RBM20, SLC35D4, WIZ, IL25, SLC9A5, GPD1, CDH5, MCEE, MYADML2, WASF3, MRPL49, SMC1B, RASA3, MSN, CDK5RAP2, HBP1, IER3, H2BC10, DEGS1, MS4A3, INSM2, MICAL3, IFNGR2, ARHGEF26,
YIF1B, DIRAS2, ARFRP1, RP1L1, ZNF598, JUP, SEPTIN3, TADA2A, JAGN1, GOLGA1, RHOBTB3, TCF4, PAX9, CKAP4, YPEL2, NEURL1, KBTBD11, DGKK, SLC19A1, APAF1, MIA3, MAMDC2, ZDHHC6, LIMD1, MPIG6B,
PRSS57, DBI, VPS26B, NYAP2, DGKG, TMEM120A, NPR1, MDFI, DNMT1, SH2B1, G6PD, CGRRF1, HSF1, GJD4, ABTB1, TIE1, COL4A5, GLI1, ST8SIA5, AQP4, PSTPIP1, CUL3, TMEM109, ZAN, KCNA6,
BEAN1, FAM91A1, C8A, PHTF2, RPS6KB2, DYRK1A, COX6B2, PAN3, TLCD3B, SCX, PSIP1, GRIA4, DDX4, HK2, CTBP2, MYORG, CTHRC1, MPEG1, TMEM108, CEP295NL, RAB4A, ITGA6, USP28, ISY1-RAB43, HEATR5B,
LGR6, TEN1, EVA1C, MAGEB1, GNAQ, GATA3, LGR5, HIPK1, SHISA6, DHX33, SPMIP3, DLL4, DOCK9, SULT1C3, ATF7IP, TMEM135, ZNF521, DHRS4, ZNF445, ATP13A4, STX1B, MIER3, U2SURP, EN2, SPATA3,
THSD7A, TSPAN15, ROCK1, POLE2, TGIF2, USP27X, EPS8L1, TMEM216, EPN3, ZMAT3, IRF2BP1, TNFRSF13B, ZKSCAN8, CSNK2A2, ADCY4, CXCR6, LY86, ACAT1, SAMD10, SOBP, TOM1L1, BCAR3, GNB5, SPRYD7, ANKRD22,
KCTD21, CCDC92, CALU, UEVLD, PROKR1, DTNA, DNAJC3, TSPAN14, TMBIM1, ZNF560, HHEX, KMT5A, FCSK, RAD17, NHSL1, SDR9C7, ARHGAP20, ARRB1, HCRTR2, CFAP300, FBXO42, CABP5, DDX51, PCSK4, ATP6V1C1,
VPS36, RNF112, ZNF787, SNRNP40, TSPAN4, ITIH5, IDE, BZW2, TMEM171, C1QTNF12, HHATL, VPS33A, LRCH1, GATAD2A, CA7, IPO5, SLC26A9, SLC16A6, TSPAN31, LMX1B, IGF2R, P2RY13, RAB5B, RPUSD4, ZNF526,
OR9A2, TMTC1, NUP153, RADIL, COL9A1, INTS6, PP2D1, CAMK2B, CDCA5, PRXL2C, EIF1AX, SCGB1A1, TNFRSF1A, BSND, PCDHGB5, USP6NL, DCK, PPFIA1, PHACTR2, C18orf32, NAAA, KL, HERC3, PCNX4, INPP5A,
SH3GL1, TIAM1, GRB7, FHAD1, ATXN7, TXNL4B, TRIR, PACSIN3, LKAAEAR1, PCDHGA7, CIRSR, SUMO2, HEYL, CATSPER1, HADH, RASGRP4, SUV39H2, SLC31A1, CABLES1, PCDHGA10, RPA3, NMNAT1, IGF1R, NGRN, ITGB2,
ETV6, SDC3, FOXK1, ZIC5, LPAR2, GRM1, MIDN, NFIX, RNF8, CNPPD1, LRP8, MSI1, SPATA46, PLA2G4D, ALKBH4, LRRC32, GPR152, DDX5, TST, MAPKAPK3, TAS2R39, RICTOR, SYDE1, PRRG1, GPR180,
ESRP2, PARP1, TMEM201, GATA2, ISG20, WDR76, CSDC2, TRIO, PUM2, CCDC28B, MNT, RAPGEFL1, TREH, KIF16B, CYP26B1, PHKG1, HIF1A, SH3RF2, NEK2, TCN2, E2F7, TYRP1, AAAS, GZMH, C16orf95,
SYNDIG1L, HELZ, TOB1, DGCR2, XRCC1, TAS2R14, BUD13, DPY19L2, FGF6, TMX3, CCDC88A, PTPN13, MREG, KLF4, PPP2R2C, FBXO27, SLC13A4, RBM8A, COL27A1, DHRS7, TBC1D4, ANG, BTBD3, SMAGP, GRIK4,
CDC20, SPSB1, COL13A1, ASGR1, CRKL, HORMAD2, PROP1, LIAT1, CES3, CABP4, MFAP3L, PIEZO2, KCND3, PPP4R4, HEG1, SLC7A10, PPP1R16B, VPS37D, P2RX3, PIP5K1B, DDIT3, GBF1, HOXC13, IFFO1, MLLT1,
DDX6, DAB2IP, KMT2C, RUSC1, GLG1, PCDHGB1, WNT4, C1orf198, MOB4, EYA3, CYP4A22, PPARGC1B, UPK2, ZBTB7B, HNRNPU, OR1M1, COL5A3, FXYD1, BNIP5, MEPE, IER3IP1, NCOA2, DCTN1, CARD9, UPF1,
E2F2, FAAP20, MID1IP1, ZNF865, ALX4, RCOR2, DRG2, SMARCC2, HAAO, COL7A1, MS4A2, VARS2, PHYHIP, PIK3R3, ANKLE2, PHF8, FAM135B, SRRM4, SCN2B, GIMAP4, TLL1, MPV17L2, MEF2D, EXTL2, SCAF11,
LMBR1L, ACAP3, NR1D1, RBM15B, ZNF775, JPH4, COA5, FBXO36, ORAI2, IBTK, PRSS16, RAF1, CTF1, TMEM94, C1orf74, ID2, GGH, FOXD4, NAGA, LUM, UPK1A, NCK1, MTM1, GARIN5B, UBXN11,
EML5, GJC3, CXCR5, MRGPRF, NCOR1, RAB10, ZFYVE26, POU4F2, PRDX6, TMEM69, BMPR1A, SP110, AUTS2, UBE2G1, STEAP2, PHF2, SEC31B

Low expression (206):
CWH43, ST3GAL1, CACNA2D1, MOSPD3, UCHL1, ALDH1B1, DUSP19, SPDEF, TBC1D14, MYOT, PLA2G6, LRP3, SIPA1L2, GSTM3, PCDH11X, TRO, TMEM150A, ALK, CAMKK1, CASP4, RERG, ANKRD61, GFRA3, OBI1, ACP7,
FCF1, CEP128, GJB3, ANKRD28, PPIA, KCNB2, ZFP64, MARCKSL1, GIMAP8, CLCF1, EEF1B2, RSAD1, CHURC1, MYCBP2, NECAB2, SNCA, NETO1, BLVRA, FGF16, OR13C8, GALNTL6, KEAP1, FANCL, ATP8B2, LTA4H,
ARMCX2, HDAC5, KDM4C, SEMA6A, ZNF226, GJB4, FBXO25, CUL5, ADAM30, TMEFF1, ERAP1, CACNB3, OPRL1, VSNL1, CHD5, FRAT1, ADCK1, CFAP20DC, IL1RN, PRELID1, TGFBR1, HIRIP3, CARTPT, RASAL1, KCNA4,
NKAPD1, DCSTAMP, ECSCR, TRA2B, RPAP3, CDC25B, COL24A1, GMPR, RALYL, PI4KA, RPL27A, B3GALNT1, DBNL, GART, PLD3, SNAPC1, TP53, ERH, BIN1, MAPK8IP3, EXOSC5, TCEA2, NPHP1, SFT2D1, PTGS1,
ADH5, CRTAC1, CPA4, LYRM9, RPS6KA2, TIPE3, FAM3C, AFG1L, SHOC2, NR2C1, BRINP3, HS6ST3, ARHGAP27, TRPM6, OPN1LW, ARVCF, SLC25A51, NSUN3, MATK, OLFM2, TOX3, ATL1, AKT1, FSTL5, FLOT2,
THAP4, NDUFB9, CCDC124, ATP5MF, FTSJ3, RAP2C, FST, RMDN1, DMTN, JAM3, GALNS, OPRM1, ANKRD6, DCT, CORO2A, PTPRN, RCN1, IGDCC3, ALDOB, LY6H, HSF4, HK1, ZNF106, WRNIP1, CACNA1H,
PSMA7, PLXNA1, EP400, MEGF8, F8, MVK, ELF1, MRM3, CSNK1E, YLPM1, ZDBF2, ATG5, DEDD, TXNDC5, NEURL1B, MST1, SLIT3, STXBP6, RDX, METTL27, ZNF76, GALNT14, RGS4, OAZ1, LSS,
FCRL5, PEX12, SEC24D, ZFYVE16, STAU2, DYNLL1, SACK1B, C8orf34, ZNF365, MDP1, ERBB4, EIF3D, MGAT4C, PCSK2, KCNMB3, NFKB2, SAMD5, GBP5, STMN1, TBC1D24, DRD3, MYL4, BNIP3L, IFT74, BPIFB3,
CHRNA2, NTPCR, ADCY2, TTC7A, PNMA8B, KANSL2

Gene set: Paramedian lobule, molecular layer
